dicarboxylic acid transmembrane transporter activity (GO:0005310)
Danio rerio, FishEnrichr library GO Molecular Function 2018

Set type: genes annotated to a Gene Ontology molecular function

Genes (28):
- si:ch211-117c9
- slc13a1 (solute carrier family 13 member 1)
- slc13a3 (solute carrier family 13 member 3)
- slc13a4 (solute carrier family 13 member 4)
- slc13a5a (solute carrier family 13 member 5a)
- slc13a5b (solute carrier family 13 member 5b)
- slc17a6a (solute carrier family 17 member 6a)
- slc17a6b (solute carrier family 17 member 6b)
- slc17a7a (solute carrier family 17 member 7a)
- slc17a7b (solute carrier family 17 member 7b)
- slc17a8 (solute carrier family 17 member 8)
- slc25a12 (solute carrier family 25 member 12)
- slc25a13 (solute carrier family 25 member 13)
- slc25a18 (solute carrier family 25 member 18)
- slc25a21 (solute carrier family 25 member 21)
- slc25a22a (solute carrier family 25 member 22a)
- slc25a22b (solute carrier family 25 member 22b)
- slc25a55a (solute carrier family 25 member 55a)
- slc25a55b (solute carrier family 25 member 55b)
- slc26a1 (solute carrier family 26 member 1)
- slc26a10 (solute carrier family 26 member 10)
- slc26a2 (solute carrier family 26 member 2)
- slc26a3.1 (solute carrier family 26 member 3)
- slc26a4 (solute carrier family 26 member 4)
- slc26a5 (solute carrier family 26 member 5)
- slc26a6.1 (solute carrier family 26 member 6, tandem duplicate 1)
- slc26a6l1 (solute carrier family 26 member 6, like 1)
- slc38a7 (solute carrier family 38 member 7)
